mmu-miR-29a-5p
Mus musculus, RegNetwork

Targets (35):
Tia1 Adamts3 Kcnj14 Tshz1 Atp6v1c1 Eng Ap3s1 Cpeb2 Psmd14 Cdon Synpr Acbd6 Fcho2 Sec23b Mapt Dhrs4 Ncoa7 Kcnip4 Mccc2 Eri3 Zic3 Ttn Krcc1 Insig2 Ccnk
Cacng3 Tut4 Plk3 Capn12 Rag1 Rybp Rdx Mfap3l Eef1a1 Sumf1
